Organism: Mus musculus
Source: miEAA, GO Annotations indirect mature

microRNAs (63):
mmu-let-7b-5p, mmu-miR-10a-5p, mmu-miR-10b-5p, mmu-miR-1191b-3p, mmu-miR-1224-5p, mmu-miR-129-5p, mmu-miR-130a-3p, mmu-miR-130b-3p, mmu-miR-136-5p, mmu-miR-139-5p, mmu-miR-149-5p, mmu-miR-155-5p, mmu-miR-15a-5p, mmu-miR-17-5p, mmu-miR-181a-5p, mmu-miR-186-5p, mmu-miR-190a-5p, mmu-miR-1958, mmu-miR-204-5p, mmu-miR-205-5p, mmu-miR-211-5p, mmu-miR-223-3p, mmu-miR-24-3p, mmu-miR-26a-5p, mmu-miR-290a-5p,
mmu-miR-292a-5p, mmu-miR-297a-5p, mmu-miR-301a-3p, mmu-miR-301b-3p, mmu-miR-3079-5p, mmu-miR-3082-5p, mmu-miR-30e-5p, mmu-miR-3108-5p, mmu-miR-324-3p, mmu-miR-335-3p, mmu-miR-339-5p, mmu-miR-340-5p, mmu-miR-34a-5p, mmu-miR-34b-3p, mmu-miR-34b-5p, mmu-miR-34c-5p, mmu-miR-362-5p, mmu-miR-377-3p, mmu-miR-425-5p, mmu-miR-451a, mmu-miR-466f-5p, mmu-miR-5098, mmu-miR-5101, mmu-miR-5135, mmu-miR-541-5p,
mmu-miR-543-3p, mmu-miR-590-3p, mmu-miR-665-3p, mmu-miR-669b-5p, mmu-miR-677-5p, mmu-miR-706, mmu-miR-744-5p, mmu-miR-758-3p, mmu-miR-762, mmu-miR-7650-3p, mmu-miR-7a-5p, mmu-miR-7b-5p, mmu-miR-9-5p

microRNA set: regulation of focal adhesion assembly (GO:0051893)
